# MP_ABNORMAL_MELANOSOME_MORPHOLOGY

Organism: Mus musculus
Source: MSigDB 2026.2.Mm, Mammalian Phenotype Ontology

any structural anomaly of the tissue-specific cytoplasmic organelles within which melanin pigments are synthesized and stored

Members (44):
Adamts20, Ap3b1, Arcn1, Atp7a, Bace2, Bcl2, Bloc1s3, Bloc1s4, Bloc1s5, Bloc1s6, Clcn7, Dct, Dtnbp1, Eda, Edn3, Elovl3, Fig4, Foxn1, Gata3, Gpr143, Hps1, Hps3, Hps4, Kit, Krt17,
Kxd1, Lef1, Liph, Lyst, Mc1r, Mitf, Myo5a, Ostm1, Pah, Pmel, Rab38, Rhbdf2, Slc24a5, Sox10, Stra6, Trappc6a, Tyr, Vps33a, Zdhhc21

Exact source: MP:0005075
